regulation of transcription regulatory region DNA binding
Rattus norvegicus, Gene Ontology annotations

Any process that modulates the frequency, rate or extent of transcription regulatory region DNA binding.

Identifier: GO:2000677
Parent terms: is a regulation of DNA binding
Child terms with annotated genes: negative regulation of transcription regulatory region DNA binding (1); positive regulation of transcription regulatory region DNA binding (2)
Aspect: biological process
Evidence codes: ISS sequence or structural similarity

Genes annotated directly (1):
- Zbtb7a (zinc finger and BTB domain containing 7A): involved in, ISS

Further genes annotated to more specific terms (3):
Pou4f2, Sox11, Pou4f1
